PMC6078963-41467 2018 5311 MOESM9 ESM.xlsx-PPARD CHIP Vs RNA CD34-PPARD Macrophages Vs RNA CD34 OE DEGs PPARD
Homo sapiens, Enrichr library Rummagene transcription factors

Study: PMC6078963
Set type: gene sets mined from supplementary tables of open-access papers
Resource: https://rummagene.com/

Genes (401):
NIBAN2, DTWD2, ANXA1, TSPAN14, TOR1AIP1, CEP152, KLHL6, ARHGEF33, DNAJA2, NCKAP1, RTN4, NEURL4, TNPO3, HGD, SPG7, RAD52, PPARG, IL12A, RBSN, RUNX1, ETFA, TRIM38, PDK1, BCCIP, PTPRM,
STT3B, STXBP2, BAZ1A, UBASH3B, DAZAP1, GALM, SLC25A25, DLK1, FRMD3, TMEM91, TOMM7, GSDMD, NPTN, ACP3, ECH1, GRAMD1A, BCAT2, KIF14, GLG1, HIF1A, ELOVL5, FTH1, XRCC5, DOCK2, TMEM135,
TRIM35, TXNL1, GPR180, NOTCH2, PHLDB3, SLC39A7, UBXN2B, CCL3L1, TBL2, SAMD4A, ZNF217, EIF2AK3, ATP11B, SNX24, ERP44, RERE, MKI67, KLF10, FOS, RREB1, RASGRP1, CPT1B, DNAI7, CISD2, AK3,
AGPAT4, MGLL, PLAC8, HDAC9, ADAM10, CCL3L3, PRAG1, CRPPA, CDK8, CD300C, SPSB2, VOPP1, ETFDH, TRIM25, SECISBP2L, HDGF, POLD3, KCNA3, NR1H3, SLC6A6, FNIP2, DIXDC1, NLRC5, QTMAN, GSG1,
ABCB10, NET1, MS4A4A, ASAH1, RRN3P2, LRRK1, PLEKHO1, ASXL2, HSP90B2P, IGF1R, CUL2, TEX264, FLT3, PAX8, EP400, ADAMDEC1, GEMIN6, PATL2, NUDCD1, COQ2, RNF19A, BCAR3, CPT1A, CD2AP, HADHB,
ATXN1, IFNAR2, SFT2D1, FCGRT, PIP4K2A, NUP214, PPP1R12A, NLRC4, CCDC15, GGCX, MTHFS, ARL9, SCAF1, DAPK1, RTN1, STAT6, IFT54, MAP2K2, STIM1, PHAF1, WDFY2, PLA2G6, CDK5RAP2, SMG9, ZNF444,
CDK11B, ACSL3, IPCEF1, MECOM, PIGA, IL21R, CD52, TMEM150B, RNASE1, HSD17B12, TMCC3, TXNIP, SPNS3, TBK1, TSPAN15, UNC93B1, UCP3, CDC27, NCOA5, ARHGEF3, NUDT13, IFNGR1, MACC1, UBQLN2, PTGFRN,
RAP1BL, RBFOX2, APOC1, ATL1, DNAJC19, UTP25, PIK3CD, PSMB6, DCP2, BPNT1, NUCKS1, IQCH, ELOVL1, CWF19L2, HPS5, FNDC3B, RPL11, PPT1, ZDHHC19, ABR, NCEH1, PEX14, DNAH17, SLC47A2, KLF13,
LDHA, PICALM, FAM20C, KAZN, RAP1B, TRDMT1, SPART, EXOC6, ARHGEF2, PC, PEX19, PLIN2, BANK1, ZBTB20, TMBIM1, APLP2, P2RY14, TLR1, ARAP1, CIITA, ACAA2, TMEM127, ELK3, YARS2, FPR1,
DROSHA, ATAD5, SMAD4, EED, ERI1, CCDC92, CSK, SMG6, OAS3, ZZEF1, TSC22D2, TBC1D14, NT5M, CD36, ADAM17, MAFF, ESRRA, CLIP2, XYLT1, MCUB, RRN3, GPR137, AUTS2, PRMT7, RARA,
NANOS1, STMN1, ABTB3, EXO1, PSMA1, GTSF1, HSD17B4, C3, HMOX1, ACADVL, SLC47A1, ZNHIT6, SGMS1, BRWD1, KCNAB2, FCGR2A, SLC31A2, MFSD1, RNF144A, TLE1, CDK11A, ACACB, PCNX1, BMP6, AKAP13,
RASGEF1B, HSPBAP1, CAT, RNF144B, RPTOR, PPM1L, S100Z, MACF1, MAP2K1, DENND4C, DICER1, CIAO3, PPP1CC, MCL1, TGM2, KDM3A, LIPA, PTPN1, F8, CCL3, TG, PRKCH, MLLT10, ISCA1, LCLAT1,
ASTN2, PPP1R15B, COQ5, CYB5R4, CLSTN1, SDCBP, ELF1, GNAQ, CLCC1, ZMAT2, STK38L, RYK, RNF122, RAF1, SIPA1L2, LEO1, LRRC8D, NSD2, GPAM, AAK1, EEF1AKMT3, CLIP1, NCLN, MS4A4E, LPP,
MMD, NACA, CHD5, CASS4, ZNF569, PSMA7, TAF5, ACSL1, DUSP10, SLC15A3, ZNF668, SLC39A8, THUMPD2, TMTC3, MYO9B, PIBF1, DR1, LCP1, ERN1, NCOA3, SEL1L, CCL18, FGR, ROCK2, DPP4,
SLCO4C1, SCARB1, CD300A, NBN, DLAT, NUBPL, ZFHX3, APH1B, POLR2B, HBEGF, ACADS, SRCAP, RPS4X, NF1, ELMO2, SLC25A20, DOP1A, SEMA3C, DOCK11, USP10, TDP2, PRRG1, MYO18A, AP2A1, ECE1,
HIKESHI, DLGAP1, SRGN, N4BP2L1, PNPLA6, EHD1, NSMCE2, PDE4B, TBC1D8, RAPGEF6, CACNB1, SAMHD1, MTERF1, RNF13, MBP, TLK1, TPST1, CALR, PRR14, CDH23, SRP68, ETFB, STON2, RCAN1, HSP90B1,
CNTLN
